Organism: Danio rerio
Source: FishEnrichr library GO Biological Process 2018
Set type: genes annotated to a Gene Ontology biological process

Genes (15):
- adcy6a (adenylate cyclase 6a)
- adcy6b (adenylate cyclase 6b)
- adgrg6 (adhesion G protein-coupled receptor G6)
- aldh1a2 (aldehyde dehydrogenase 1 family, member A2)
- bace1 (beta-secretase 1)
- chd7 (chromodomain helicase DNA binding protein 7)
- erbb2 (erb-b2 receptor tyrosine kinase 2)
- erbb3b (erb-b2 receptor tyrosine kinase 3b)
- il7r (interleukin 7 receptor)
- lama2 (laminin subunit alpha 2)
- nkx2
- nrg1 (neuregulin 1)
- nsfa (N-ethylmaleimide-sensitive factor a)
- pard3ab (par-3 family cell polarity regulator alpha, b)
- sox10 (SRY-box transcription factor 10)

Gene set: Schwann cell development (GO:0014044)
